Organism: Homo sapiens
Source: Gene Ontology annotations
Aspect: biological process
Evidence codes: IDA direct assay; IMP mutant phenotype; ISS sequence or structural similarity; NAS non-traceable author statement; TAS traceable author statement

Genes annotated directly (18):
- RASGRP1 (RAS guanyl releasing protein 1): involved in, IMP PMID:15899849
- TPD52L1 (TPD52 like 1): involved in, IDA PMID:14761963
- PDGFB (platelet derived growth factor subunit B): involved in, IDA PMID:11788434; IDA PMID:17942966
- FLT1: involved in, IDA PMID:9299537
- NEK10: involved in, IMP (part of cellular response to UV-C) PMID:20956560
- ERBB2: involved in, IDA PMID:10572067
- MST1R (macrophage stimulating 1 receptor): involved in, IDA (occurs in bronchial epithelial cell) PMID:12676986
- S100A12 (S100 calcium binding protein A12): involved in, TAS PMID:18443896
- FGF18 (fibroblast growth factor 18): involved in, IDA (occurs in endothelial cell of umbilical vein) PMID:16756958
- PDCD10 (programmed cell death 10): involved in, IDA PMID:17360971
- PIK3CG (phosphatidylinositol-4,5-bisphosphate 3-kinase catalytic subunit gamma): involved in, IDA PMID:12507995
- FGFR1 (fibroblast growth factor receptor 1): involved in, IDA PMID:8622701
- FGF1 (fibroblast growth factor 1): involved in, IDA (occurs in endothelial cell of umbilical vein) PMID:16756958
- ELANE (elastase, neutrophil expressed): involved in, NAS PMID:14730209
- EZH2 (enhancer of zeste 2 polycomb repressive complex 2 subunit): involved in, IDA PMID:20154697
- FGF2 (fibroblast growth factor 2): involved in, IDA (occurs in endothelial cell of umbilical vein) PMID:16756958
- CRIPTO (cripto, EGF-CFC family member): acts upstream of or within, IDA PMID:9013573
- FLT3: involved in, TAS PMID:19549778

Genes annotated directly: involved in, ISS (4):
PIK3R6 PIK3R5 TENM1 PDGFRB

Shown not to apply (2):
- DIRAS1 (DIRAS family GTPase 1): involved in, IDA PMID:12194967
- DIRAS2 (DIRAS family GTPase 2): involved in, IDA PMID:12194967

Further genes annotated to more specific terms (6):
SASH1, TRAF2, TLR6, TAOK3, MAP3K4, MAP3K7

GO term: positive regulation of MAP kinase activity
Any process that activates or increases the frequency, rate or extent of MAP kinase activity.
Identifier: GO:0043406
Synonyms: positive regulation of mitogen activated protein kinase activity; positive regulation of mitogen-activated protein kinase activity; up regulation of MAPK activity; up-regulation of MAPK activity; upregulation of MAPK activity
Parent terms: is a regulation of MAP kinase activity; is a positive regulation of MAPK cascade; is a positive regulation of protein serine/threonine kinase activity
Child terms with annotated genes: positive regulation of JUN kinase activity (6)
